Phenotype: wing margin mechanosensory bristle
Species: Drosophila melanogaster
Database: FlyBase phenotype annotations (phenotypic class, or the anatomical structure affected)
Description: Bristle of the anterior wing margin that is singly-innervated by the dendrite of a mechanosensory neuron (Hartenstein and Posakony, 1989).
Identifier: FBbt:00048272
Parent terms: is a wing margin bristle; is a mechanosensory chaeta
Child terms with annotated genes: mechanosensory ventral triple row bristle (6); mechanosensory medial triple row bristle (2)

Genes whose perturbation gives this phenotype (1):
- sfl (sulfateless): sfl<KI.mNdst2> (ectopic) PMID:38616954

Further genes annotated to more specific terms (8):
ct, sgg, neur, Pkn, ab, Delta, Notum, Arf6
